receptor localization to non-motile cilium
Drosophila melanogaster, Gene Ontology annotations

A process in which a receptor is transported to, or maintained in, a location within a non-motile cilium.

Identifier: GO:0097500
Parent terms: is a protein localization to non-motile cilium; is a protein localization to ciliary membrane
Aspect: biological process
Evidence codes: IBA biological aspect of ancestor

Genes annotated directly (1):
- BBIP1 (BBSome interacting protein 1): involved in, IBA
